Gene list: er
Species: Homo sapiens
Database: Harmonizome dataset Phosphosite Textmining Biological Term Annotations
Description: The irregular network of unit membranes, visible only by electron microscopy, that occurs in the cytoplasm of many eukaryotic cells. The membranes form a complex meshwork of tubular channels, which are often expanded into slitlike cavities called cisternae. The ER takes two forms, rough (or granular), with ribosomes adhering to the outer surface, and smooth (with no ribosomes attached). (Gene Ontology, GO_0005783)
Set type: biological term
Association: protein-biological term associations by occurrence of biological term in abstracts of publications describing phosphosite on protein
Measurement: association by text-mining

Genes (108):
AQP2, DUSP1, EZR, RET, EEF2K, GPR15, AKT1, CHEK1, RPS6KA5, PELP1, MDM2, ITGB3BP, OSBP, CYP2E1, EIF2AK3, SRC, USO1, PGRMC1, ITPR1, UBE2J1, FLII, MTOR, TP53, STX17, FOS,
MAPK8, PTPN11, SPTLC1, MAPK14, ATF4, STIM1, PDPK1, HTT, FOXO3, NOS3, MAPK3, NDRG1, RPS6KA1, H3C1, APPL1, GTF2I, NFE2L1, CAV2, SHC1, STAT5B, AIMP1, PKD2, UGT2B7, CXCR4, ESR2,
MAP3K5, SEC63, CREB1, EGFR, HK2, PACS2, CASQ2, H2AX, SYN1, CASQ1, DAPK1, MAPRE3, BAD, STAT5A, HMGN1, FOXO1, EIF2B5, RAF1, APP, VIM, NCOA6, NCOA3, RPS6, CERT1, KDELR1,
ERBB2, RPS6KB1, ADAM22, IRS1, JUN, SCN5A, MC1R, PPP2CA, EIF2S1, ESR1, PDIA6, PHLDA1, ACACA, CANX, RHOA, PSEN2, PRKAA1, POLDIP3, PLA2G6, RELA, MAPK1, CREBBP, WWOX, GORASP2, GSK3A,
DLG1, GSK3B, ERN1, G6PC1, STAT3, CKAP4, KCNJ1, DPM1
